Organism: Caenorhabditis elegans
Source: WormEnrichr library Phenotypes WormBase 2018
Set type: genes associated with a phenotype

Genes (18):
- apb-3 (AP-3 complex subunit beta)
- apm-3 (MHD domain-containing protein)
- cad-1
- clec-178 (C-type lectin domain-containing protein)
- glo-1 (Ras-related protein Rab)
- glo-2 (Biogenesis of lysosome-related organelles complex 1 subunit 6;Biogenesis of lysosome-related organelles complex 1 subunit 7)
- glo-3 (Gut granule LOss)
- glo-4 (X-linked retinitis pigmentosa GTPase regulator homolog)
- hut-1 (UAA transporter)
- par-5 (14-3-3 domain-containing protein;14-3-3-like protein 1)
- pgp-2 (ABC-type xenobiotic transporter)
- pop-1 (Protein pop-1)
- skn-1 (BZIP domain-containing protein;Protein skinhead-1)
- tat-1 (Phospholipid-transporting ATPase tat-1)
- txdc-9 (Thioredoxin domain-containing protein 9)
- vps-16 (Vacuolar protein sorting-associated protein 16 homolog)
- vps-34 (Phosphatidylinositol 3-kinase catalytic subunit type 3)
- vps-41 (Vacuolar protein sorting-associated protein 41 homolog)

Gene set: gut granule biogenesis reduced WBPhenotype:0000706
